Organism: Rattus norvegicus
Source: Gene Ontology annotations
Aspect: biological process
Evidence codes: IBA biological aspect of ancestor; IMP mutant phenotype

Genes annotated directly (2):
- Icos (inducible T-cell co-stimulator): involved in, IMP PMID:16220623; IBA
- RT1-A1 (RT1 class Ia, locus A1): involved in, IMP PMID:16000395

Further genes annotated to more specific terms (2):
Aire Cdr2

GO term: T cell tolerance induction
A process involving any mechanism for tolerance induction in T cells.
Identifier: GO:0002517
Synonyms: T lymphocyte tolerance induction; T-cell tolerance induction; T-lymphocyte tolerance induction
Parent terms: is a tolerance induction
Child terms with annotated genes: peripheral T cell tolerance induction (1); T cell anergy (1)
